HPO Gene-Disease Associations
Organism: Homo sapiens
Source: Harmonizome
Phenotype-causing gene mutations of human phenotypes from disease knowledgebases

LAMA3 (recurrent loss of toenails and fingernails; Recurrent loss, or shedding, of the nails of the fingers and toes. (Human Phenotype Ontology, HP_0008390))
IHH (hypoplasia of the phalanges of the toes)
CYP11B1, LHCGR (precocious puberty in males; The onset of puberty before the age of 9 years in boys. (Human Phenotype Ontology, HP_0008185))
EIF2AK4, VHL (pulmonary capillary hemangiomatosis)
FGFR3 (thimble-shaped middle phalanges of hand; The middle phalanx of finger resembles a thimble, a small metal cap to protect the finger while sewing that has a broad (proximal) base and narrower top, whereby both base and top are flat. (Human Phenotype Ontology, HP_0006193))
KRT2 (congenital bullous ichthyosiform erythroderma)
MOCS1, SUOX (decreased urinary sulfate; Decreased concentration of sulfate in the urine. (Human Phenotype Ontology, HP_0003359))
ACVRL1, ENG, SMAD4 (cerebral arteriovenous malformation)
VAX1 (agenesis of pineal gland; Failure to develop of the pineal gland, defined clinically as the absence of the pineal gland with no indication of the pineal gland even having been present. (Human Phenotype Ontology, HP_0012687))
SOX10 (aplasia of the semicircular canal; Absence of the semicircular canal. (Human Phenotype Ontology, HP_0011381))
FLNA, LBR, NOG, RUNX2 (short 5th metacarpal; Short fifth metacarpal bone. (Human Phenotype Ontology, HP_0010047))
DYM, LMX1B (irregular iliac crest; Irregularity of the iliac crest, which is the superior border of the wing of the ilium. (Human Phenotype Ontology, HP_0003796))
VCAN (loss of retinal pigment epithelium)
AFP (high maternal serum alpha-fetoprotein; An abnormally high concentration of serum alpha-fetoprotein as compared to normal values for gestational-age. (Human Phenotype Ontology, HP_0011432))
DOK7, LMNA, PHGDH, RAPSN, ZMPSTE24 (short umbilical cord; Decreased length of the umbilical cord. (Human Phenotype Ontology, HP_0001196))
GDF5 (triangular shaped proximal phalanx of the 2nd finger; Triangular shaped proximal phalanx of the 2nd finger. A triangular or so called delta shaped phalanx is a typical result after a bracket epiphysis of the affected phalanx. (Human Phenotype Ontology, HP_0009587))
PEPD (diffuse telangiectasia; Telangiectases (small dilated blood vessels) with a diffuse localization. (Human Phenotype Ontology, HP_0007489))
CRYAB, DYSF (decreased achilles reflex; Decreased intensity of the Achilles reflex (also known as the ankle jerk reflex), which can be elicited by tapping the tendon is tapped while the foot is dorsiflexed. (Human Phenotype Ontology, HP_0009072))
BAAT, EPHX1, TJP2 (abnormality of vitamin k metabolism; Vitamin K is a fat-soluble vitamin with a role in promoting the coagulation cascade. (Human Phenotype Ontology, HP_0100831))
CASP10, FAS, FASLG, RAB27A (reduced delayed hypersensitivity; Decreased ability to react to a delayed hypersensitivity skin test. (Human Phenotype Ontology, HP_0002972))
BRAF, COX7B, FGF3, HCCS, PTCH1, TBX1 (anterior creases of earlobe; Sharply demarcated, typically linear and approximately horizontal, indentations in the outer surface of the ear lobe. (Human Phenotype Ontology, HP_0009908))
TBX4 (wide capital femoral epiphyses; Abnormally wide morphology of the proximal epiphysis of the femur. (Human Phenotype Ontology, HP_0008784))
MCPH1 (abnormality of chromosome condensation; An abnormality of chromosome condensation. (Human Phenotype Ontology, HP_0011019))
FAT4 (abnormal pulmonary lymphatics; An abnormality of the pulmonary lymphatic chain. (Human Phenotype Ontology, HP_0006529))
ABCD3, JAG1, PEX1, PEX5 (abnormality of the intrahepatic bile duct; An abnormality of the intrahepatic bile duct. (Human Phenotype Ontology, HP_0011040))
GDF5 (pseudoepiphyses of the 3rd finger; A pseudoepiphysis is a secondary ossification center distinct from the normal epiphysis. (Human Phenotype Ontology, HP_0009417))
EDN1, GLI3 (laryngeal cleft; Presence of a gap in the posterior laryngotracheal wall with a continuity between the larynx and the esopahagus. (Human Phenotype Ontology, HP_0008751))
F12, F5, F9, VWF (prolonged whole-blood clotting time; An abnormal prolongation (delay) in the time required by whole blood to produce a visible clot. (Human Phenotype Ontology, HP_0005542))
CIITA, RFX5, RFXANK, RFXAP (chronic lymphocytic meningitis)
NOG, TFAP2B (symphalangism of middle phalanx of 5th finger; Fusion of the middle phalanx of the 5th finger with another bone. (Human Phenotype Ontology, HP_0009178))
